Set: Adult Acute Myelomonocytic Leukemia
Species: Homo sapiens
Database: Harmonizome dataset DisGeNET Gene-Disease Associations
Link: https://www.disgenet.org/browser/0/1/0/C0279627
Set type: disease
Association: gene-disease associations curated from genetic association studies
Measurement: genetic association by data aggregation from genome-wide association and other genetic association studies

Genes (28):
- RUNX1 (RUNX family transcription factor 1)
- TH (tyrosine hydroxylase)
- MYH11 (myosin heavy chain 11)
- ETS1 (ETS proto-oncogene 1, transcription factor)
- MLLT11 (MLLT11 transcription factor 7 cofactor)
- TFRC (transferrin receptor)
- DERL1 (derlin 1)
- PRG4 (proteoglycan 4)
- ALK (ALK receptor tyrosine kinase)
- BCR (BCR activator of RhoGEF and GTPase)
- CSF3 (colony stimulating factor 3)
- PDK1 (pyruvate dehydrogenase kinase 1)
- FLNA (filamin A)
- KAT6A (lysine acetyltransferase 6A)
- ATM (ATM serine/threonine kinase)
- RANBP2 (RAN binding protein 2)
- CBFB (core-binding factor subunit beta)
- FANCB (FA complementation group B)
- ABL1 (ABL proto-oncogene 1, non-receptor tyrosine kinase)
- NCOA2 (nuclear receptor coactivator 2)
- NRAS (NRAS proto-oncogene, GTPase)
- EVPL (envoplakin)
- KMT2A (lysine methyltransferase 2A)
- SEPTIN9 (septin 9)
- PTPN11 (protein tyrosine phosphatase non-receptor type 11)
- FN1 (fibronectin 1)
- MYB (MYB proto-oncogene, transcription factor)
- ADIPOQ (adiponectin, C1Q and collagen domain containing)
